Organism: Caenorhabditis elegans
Source: WormBase anatomy annotations

Genes expressed here (36):
- btbd-10 (BTB domain-containing protein): WBPaper00005281
- cdc-42 (Cell division control protein 42 homolog): WBPaper00053971
- ceh-14 (LIM/homeobox protein ceh-14): WBPaper00004435
- ceh-32 (Homeobox protein ceh-32): WBPaper00004825 | enriched, WBPaper00061340
- ceh-43 (Homeobox domain-containing protein;Homeobox protein ceh-43): WBPaper00004947 | enriched, WBPaper00065841
- cki-1 (Cyclin-dependent kinase inhibitor 1): WBPaper00029059
- clh-1 (CBS domain-containing protein): WBPaper00004423
- cut-6 (Cuticlin-6): WBPaper00006072
- egl-44 (TEA domain-containing protein;Transcription enhancer factor-like protein egl-44): WBPaper00004624
- glb-1 (Globin-like protein): enriched, WBPaper00061340 | uncertain, WBPaper00032254
- hcp-3 (Histone H3-like centromeric protein hcp-3): WBPaper00005281
- hpl-1 (Chromobox protein homolog hpl-1): WBPaper00028349
- lin-29 (C2H2-type domain-containing protein;Zinc finger transcription factor lin-29): WBPaper00002521
- lite-1 (High-energy light unresponsive protein 1): WBPaper00046411
- lon-2 (LONg): uncertain, WBPaper00029002
- mec-8 (RRM domain-containing protein): uncertain, WBPaper00005568
- mlt-10 (Molting protein mlt-10): WBPaper00026763; WBPaper00036066
- mlt-7 (Peroxidase mlt-7 light chain): WBPaper00033104
- mlt-8 (uncharacterized protein): WBPaper00026763 | enriched, WBPaper00065841
- nas-36 (Zinc metalloproteinase nas-36): WBPaper00024242
- nas-37 (Zinc metalloproteinase nas-37): WBPaper00024242
- nas-7 (Zinc metalloproteinase nas-7): enriched, WBPaper00065841 | uncertain, WBPaper00035910
- ndg-4 (Nose resistant-to-fluoxetine protein N-terminal domain-containing protein): WBPaper00003655
- nhr-25 (Nuclear hormone receptor family member nhr-25): enriched, WBPaper00061340; WBPaper00065841 | uncertain, WBPaper00004124
- nrf-6 (Nose resistant to fluoxetine protein 6): WBPaper00003655
- olrn-1 (G_PROTEIN_RECEP_F1_2 domain-containing protein): uncertain, WBPaper00031175
- pnc-1 (nicotinamidase): WBPaper00045161
- qua-1 (Protein qua-1): WBPaper00026763; WBPaper00027129 | enriched, WBPaper00065841
- rncs-1 (ncRNA): WBPaper00032126
- slt-1 (Slit homolog 1 protein): enriched, WBPaper00061340 | uncertain, WBPaper00004900
- smf-3 (NRAMP-like transporter smf-3): WBPaper00035485
- smp-1 (Sema domain-containing protein;Semaphorin-1A): enriched, WBPaper00061340 | uncertain, WBPaper00005258
- srp-2 (Serpin domain-containing protein): WBPaper00006476
- trpa-1 (Ion transport domain-containing protein;Transient receptor potential cation channel subfamily A member 1 homolog): uncertain, WBPaper00029313
- unc-115 (Actin-binding lim zn-finger protein limatin involved in axon guidance): uncertain, WBPaper00003196
- vha-17 (V-type proton ATPase subunit e): WBPaper00026591

Genes expressed here: WBPaper00032329 (20):
- mir-42 (ncRNA)
- let-7 (ncRNA)
- lin-4 (ncRNA)
- mir-235 (ncRNA)
- mir-46 (ncRNA)
- mir-241 (ncRNA)
- mir-41 (ncRNA)
- mir-788 (ncRNA)
- mir-84 (ncRNA)
- mir-237 (ncRNA)
- mir-785 (ncRNA)
- mir-35 (ncRNA)
- mir-79 (ncRNA)
- mir-53 (ncRNA)
- mir-359 (ncRNA)
- mir-230 (ncRNA)
- mir-71 (ncRNA)
- mir-44 (ncRNA)
- mir-238 (ncRNA)
- mir-47 (ncRNA)

Genes expressed here: enriched, WBPaper00061340 (243):
slcf-2, ctg-2, aqp-2, moc-5, R07B1.5, clc-8, ptr-11, sssh-1, F28E10.5, T04G9.4, ceh-10, F53A10.2, aff-1, Y43F4A.1, cdh-9, lgc-43, F53A2.1, dhs-27, uig-1, F19C7.2, nhr-201, pqn-89, ncx-8, W04A8.4, spig-17,
cyp-23A1, ncx-3, T04C12.8, R12C12.5, ptr-9, sdz-10, col-160, clec-57, tth-1, rei-1, cdh-1, T01D3.3, T20F5.4, C02D5.4, lon-1, pals-34, K05B2.2, lact-5, ins-10, clc-5, F23F1.4, clc-2, F36A2.10, Y71F9AL.2, rev-3,
Y71A12B.15, glam-5, nhr-11, Y65A5A.1, fbxb-101, gst-5, magu-2, F58E6.11, spig-13, ZC449.5, ZC449.1, K01A2.5, nssp-35, R09A8.5, dre-1, C17G1.5, dhc-4, F48C5.2, C45E5.1, inx-12, atn-1, C09G1.4, F21G4.1, fkb-7, swip-10,
C30F12.5, cutl-3, mab-31, ptl-1, nhr-23, gpx-3, F55D12.2, R11G1.2, cutl-16, ZC443.1, valv-1, vab-9, gpx-5, spsb-1, F47D12.7, nlp-66, cnc-10, Y57E12AR.1, srx-7, del-6, lipl-4, serp-1.1, T21E12.5, elo-9, F59E11.5,
col-130, F59B10.5, polq-1, rgl-1, F39C12.1, cnc-3, F45D3.2, lips-10, clc-7, math-21, T14B4.5, F37B12.1, Y22D7AL.6, T01B4.3, D2030.12, best-14, W08A12.3, R07B1.6, R07E4.1, R04B3.1, nssp-53, oac-56, C34B2.9, Y50E8A.1, pdi-2,
mltn-3, pept-2, M163.6, col-101, fah-1, sym-1, fbxo-11.2, srlf-1, C11G10.1, CD4.11, T08B2.4, ador-1, F56C11.5, ctg-1, T22E5.6, F09C6.11, fhod-1, best-13, M03F8.6, cutl-6, col-85, F47D12.6, C50B6.9, F15G9.1, C54D10.10,
F37D6.4, glam-3, F36A2.11, col-150, bus-19, fkh-5, F14B8.6, H12D21.10, gly-3, F52C9.5, ceh-27, F52F10.2, clc-6, zig-10, his-9, best-7, srlf-31, C01C10.2, F55D12.1, wrt-10, gadr-5, acbp-3, F54E7.6, C34D1.4, pph-1,
twk-10, hhat-2, deg-3, F20G2.3, oac-40, npr-34, R05D3.9, ral-1, cyp-13A2, acl-11, C16D9.6, Y52B11A.12, mlc-5, dbd-18, nex-3, daf-5, inx-13, ret-1, K04A8.20, gly-6, scly-1, clp-10, magu-4, Y37A1A.4, T10B5.10,
Y52B11A.20, R09A8.2, che-12, F32B4.8, prdx-2, F13D11.4, drl-1, W03G9.9, tpst-1, tiam-1, T23B3.2, Y22D7AL.9, F10E7.1, ztf-15, gly-8, unc-5, clec-266, F10G8.2, cpg-20, ugt-65, col-98, clec-1, R11A8.1, Y58A7A.2, aexr-1,
C29E4.15, W02F12.2, dep-1, B0365.9, lin-24, W01C8.5, col-159, R07D5.2, afd-1, C14H10.2, ZK563.2, ugt-59, pugs-7, nrfl-1, C07A9.12, F59E11.7, inx-5, F32D1.3

Genes expressed here: enriched, WBPaper00061340; WBPaper00065841 (52):
abcx-1, col-186, blmp-1, atf-8, lin-26, C06E7.4, C11H1.5, F46G11.2, col-33, oac-46, C01B10.11, hpo-36, dpy-31, nsy-4, lon-8, let-4, Y71G12B.25, F56B3.2, cutl-28, col-89, paqr-3, R03H10.2, abch-1, C26B9.3, C35A11.2,
lpr-5, hhat-1, lpr-6, F33D4.6, grd-16, spi-1, bus-10, bus-24, cutl-29, cuti-1, C07E3.10, lgc-27, wrt-6, T06D8.10, C30G12.4, lpr-4, che-14, lpr-3, C52G5.2, ptr-15, mboa-1, cutl-21, C16B8.2, K12G11.6, daf-6,
cutl-9, W09G12.10

Genes expressed here: enriched, WBPaper00065841 (143):
aagr-4, abu-12, abu-13, acn-1, acs-3, agmo-1, atf-2, B0393.5, B0403.5, bed-3, C05D9.4, C06G1.1, C08G9.2, C11H1.9, C15F1.2, C18D11.1, C34C12.6, C36B7.5, C49H3.16, cdh-3, ceh-30, col-105, col-109, col-111, col-113,
col-14, col-154, col-173, col-174, col-177, col-34, col-48, col-61, col-68, col-69, col-97, cpg-22, cpg-23, cpn-2, cutl-17, cutl-20, cutl-24, cutl-4, cutl-8, dbd-14, dbd-15, dbd-5, dbd-7, dbd-8, dbd-9,
dex-1, dhs-16, dhs-5, dpy-13, dyf-4, eat-20, elf-1, F01D5.6, F10D11.6, F18E9.4, F32D8.7, F33A8.7, F36H1.11, F39D8.3, F44E2.4, F56D3.1, F57F5.3, F57G12.2, F58E6.13, F59F5.7, fshr-1, grd-12, grh-1, grl-12, grl-18,
H03E18.1, H10E21.4, hil-7, igcm-1, jud-4, K02G10.15, K03H9.3, let-653, lgc-21, lin-42, lipl-6, lips-3, lips-7, lips-9, lpr-1, ltd-1, M03E7.2, M03F4.6, mab-7, mam-5, mam-8, mlt-9, mltn-13, mua-3, nas-13,
noah-2, phlp-2, pqn-35, ptr-1, ptr-10, ptr-16, ptr-17, ptr-18, ptr-2, ptr-4, pugs-4, R02E4.3, R05G9R.1, R07E5.4, R08A2.5, R102.11, ram-5, rig-4, sem-2, spp-13, sqt-3, sru-27, suro-1, T13C2.2, T16G1.2,
T17H7.7, T19A5.3, T19B10.2, txdc-12.1, W02F12.8, W06A11.1, Y105E8A.13, Y18H1A.9, Y32G9B.1, Y38H6A.5, Y45F10D.14, Y46G5A.29, Y48G8AL.12, Y48G8AL.16, Y53F4B.27, Y54F10AM.6, ZK154.1, ZK84.1

Genes expressed here: uncertain, WBPaper00027076 (4):
sma-1, ccr-4, nhr-17, uba-1

Structure: hyp3
Cylindrical hypodermal syncytium in head
Identifier: WBbt:0004690
Parent terms: is a hypodermal cell; is a syncytium; part of anterior hypodermis
